regulation of vesicle fusion
Rattus norvegicus, Gene Ontology annotations

Any process that modulates the frequency, rate or extent of vesicle fusion.

Identifier: GO:0031338
Parent terms: is a regulation of organelle organization; is a regulation of vesicle-mediated transport
Regulates: regulates vesicle fusion
Child terms with annotated genes: negative regulation of vesicle fusion (8); positive regulation of vesicle fusion (28); regulation of synaptic vesicle fusion to presynaptic active zone membrane (30); regulation of endosomal vesicle fusion (1)
Aspect: biological process
Evidence codes: IDA direct assay; IEA electronic annotation; IMP mutant phenotype; ISO sequence orthology

Genes annotated directly (4):
- Slamf1 (signaling lymphocytic activation molecule family member 1): acts upstream of or within, ISO
- Stxbp1 (syntaxin binding protein 1): involved in, IDA PMID:24532794
- Syt1 (synaptotagmin 1): involved in, IMP PMID:24001110
- Syt4 (synaptotagmin 4): involved in, IMP (has input dense core granule) PMID:20303854; IEA; ISO

Further genes annotated to more specific terms (44):
Abca3, Abhd17a, Ankrd27, Anxa1, Anxa2, C2cd5, Cacna1b, Coro1a, Cplx1, Cplx2, Cplx3, Cplx4, Doc2a, Doc2b, Erc1, Erc2, Grik5, Kif5b, Pla2g4a, Prrt2, Rab3a, Rimbp2, Rims1, Rims2, Rph3a,
Rph3al, Snap25, Snca, Sphk1, Syt11, Syt13, Syt2, Syt3, Syt5, Syt7, Syt8, Syt9, Tbc1d4, Trim9, Unc13a, Vamp1, Vamp2, Znrf1, Znrf2
